# response to lipopolysaccharide

Organism: Homo sapiens
Source: Harmonizome dataset GO Biological Process Annotations 2025
Set type: biological process
Association: gene-biological process associations from curated gene annotations
Measurement: association by literature curation

Any process that results in a change in state or activity of an organism (in terms of movement, secretion, enzyme production, gene expression, etc.) as a result of a lipopolysaccharide stimulus; lipopolysaccharide is a major component of the cell wall of gram-negative bacteria. (Gene Ontology, GO_0032496)

Genes (162):
NR1H3, IFNAR1, ATL1, MAPK8, TMED7-TICAM2, NR1D1, RELA, MYD88, TNIP3, NR4A1, LILRB2, DEFA5, CD80, DEFA6, B2M, SCARB1, CXCL8, IL38, PPM1E, S100A8, IL36B, IRAK1, NANOS1, DEFA3, SELE,
HNRNPA0, IRGM, TRIB1, SRR, CYP27B1, CD86, RHOA, VIM, MAPKAPK3, CD180, WNT5A, ZFP36, TLR4, IL36A, FCAR, CCR5, ADAM17, FOXP1, GIT1, GSTP1, HMGB2, CXCL10, NFKB1, LIAS, CASP1,
TNFAIP3, IL23R, LBP, CD6, PRDX3, CD68, CXCL5, PM20D1, IL36G, CITED1, PAF1, ADAM9, FER, ACOD1, TNIP1, SMAD6, MMP3, PLAA, SHPK, SNCA, AXL, NLRP7, PYCARD, SELENOP, GBP2,
CXCL6, S100A7, LDOC1, CXCL13, DAB2IP, IL36RN, IL10, IL1A, PDE4B, GCH1, NANOS3, ANKRD1, IRAK3, PDCD4, TRIM6-TRIM34, ZC3H12A, TAB2, PF4, CCL28, F2R, PALM3, TRIM41, GFI1, CCL2, IL12A,
CACTIN, MAPK14, NFKBIL1, NOCT, PPBP, FBXO3, CDC73, LILRB1, CTR9, CX3CR1, TNIP2, MMP8, RPS6KA3, IL37, IL18, MEF2C, CXCL9, SLPI, BPI, IL6, UPF1, CCL27, SLC11A1, SERPINE1, HMGB1,
MMP9, PTPN22, LY96, DEFA1, XBP1, CARD16, NDUFA2, LGALS9, PDCD1LG2, CHMP5, PF4V1, TRAF6, NUGGC, STAP1, CASP7, IL1B, SELENOS, SBNO2, MAPKAPK2, S100A14, ERBIN, TNFSF4, TICAM1, TIRAP, NANOS2,
NLRP3, CTSG, BCL10, TNFRSF11A, OTUD5, NFKBIB, CD274, PABPN1, DEFA4, NOD2, TNFRSF1B, PELI1

Link: http://amigo.geneontology.org/amigo/term/GO:0032496
